Gene set: MP_SMALL_VESTIBULAR_GANGLION
Species: Mus musculus
Database: MSigDB 2026.2.Mm, Mammalian Phenotype Ontology
Description: reduced size of the vestibular ganglion or of the sensory neuron cell bodies associated with the eighth cranial nerve
Exact source: MP:0003987

Members (11):
Bdnf Slitrk6 Tbx10 Ntrk2 Hoxa1 Gabrb3 Pou4f3 Pax2 Ntrk3 Myo7a Ntf5
